mitogen-activated protein kinase kinase binding (GO:0031434)
Danio rerio, FishEnrichr library GO Molecular Function 2018

Set type: genes annotated to a Gene Ontology molecular function

Genes (73):
- alk (ALK receptor tyrosine kinase)
- csf1ra (colony stimulating factor 1 receptor, a)
- csf1rb (colony stimulating factor 1 receptor, b)
- ddr1 (discoidin domain receptor tyrosine kinase 1)
- ddr2a (discoidin domain receptor tyrosine kinase 2a)
- ddr2b (discoidin domain receptor tyrosine kinase 2b)
- ddr2l (discoidin domain receptor family, member 2, like)
- egfra (epidermal growth factor receptor a (erythroblastic leukemia viral (v-erb-b) oncogene homolog, avian))
- ek1 (eph-like kinase 1)
- epha2a (eph receptor A2 a)
- epha2b (eph receptor A2 b)
- epha3 (eph receptor A3)
- epha4a (eph receptor A4a)
- epha4b (eph receptor A4b)
- epha4l (eph receptor A4, like)
- epha6 (eph receptor A6)
- epha7 (eph receptor A7)
- epha8 (eph receptor A8)
- ephb1 (EPH receptor B1)
- ephb2a (eph receptor B2a)
- ephb2b (eph receptor B2b)
- ephb3
- ephb3a (eph receptor B3a)
- ephb4a (eph receptor B4a)
- ephb4b (eph receptor B4b)
- ephb6 (eph receptor B6)
- erbb2 (erb-b2 receptor tyrosine kinase 2)
- erbb3a (erb-b2 receptor tyrosine kinase 3a)
- erbb3b (erb-b2 receptor tyrosine kinase 3b)
- erbb4a (erb-b2 receptor tyrosine kinase 4a)
- erbb4b (erb-b2 receptor tyrosine kinase 4b)
- fgfr1a (fibroblast growth factor receptor 1a)
- fgfr1b (fibroblast growth factor receptor 1b)
- fgfr2 (fibroblast growth factor receptor 2)
- fgfr3 (fibroblast growth factor receptor 3)
- fgfr4 (fibroblast growth factor receptor 4)
- flt1 (fms related receptor tyrosine kinase 1)
- flt3 (fms related receptor tyrosine kinase 3)
- flt4 (fms related receptor tyrosine kinase 4)
- igf1ra (insulin like growth factor 1a receptor)
- igf1rb (insulin like growth factor 1b receptor)
- insra (insulin receptor a)
- insrb (insulin receptor b)
- kdr (kinase insert domain receptor (a type III receptor tyrosine kinase))
- kdrl (kinase insert domain receptor like)
- kita (KIT proto-oncogene, receptor tyrosine kinase a)
- kitb (KIT proto-oncogene, receptor tyrosine kinase b)
- lmtk2 (lemur tail kinase 2)
- LOC100329589 (ephrin type-A receptor 7)
- ltk (leukocyte receptor tyrosine kinase)
- mertka (c-mer proto-oncogene tyrosine kinase a)
- met (MET proto-oncogene, receptor tyrosine kinase)
- mst1ra (macrophage stimulating 1 receptor a)
- mst1rb (macrophage stimulating 1 receptor b)
- musk (muscle, skeletal, receptor tyrosine kinase)
- ntrk1 (neurotrophic tyrosine kinase, receptor, type 1)
- ntrk2a (neurotrophic tyrosine kinase, receptor, type 2a)
- ntrk2b (neurotrophic tyrosine kinase, receptor, type 2b)
- ntrk3a (neurotrophic tyrosine kinase, receptor, type 3a)
- ntrk3b (neurotrophic tyrosine kinase, receptor, type 3b)
- pdgfra (platelet-derived growth factor receptor, alpha polypeptide)
- ret (ret proto-oncogene receptor tyrosine kinase)
- ror1 (receptor tyrosine kinase-like orphan receptor 1)
- ror2 (receptor tyrosine kinase-like orphan receptor 2)
- ros1 (c-ros oncogene 1 , receptor tyrosine kinase)
- ryk (receptor like tyrosine kinase)
- si:ch73-40a2
- tek (TEK tyrosine kinase, endothelial)
- tie1 (tyrosine kinase with immunoglobulin-like and EGF-like domains 1)
- trib1 (tribbles pseudokinase 1)
- trib2 (tribbles pseudokinase 2)
- trib3 (tribbles pseudokinase 3)
- tyro3 (TYRO3 protein tyrosine kinase)
